Organism: Homo sapiens
Source: Enrichr library GTEx Tissues V8 2023
Set type: genes expressed above or below average in a tissue or tissue sample
Resource: https://gtexportal.org/home/

Up-regulated or higher (100):
- ABL1 (ABL proto-oncogene 1, non-receptor tyrosine kinase)
- ACOD1 (aconitate decarboxylase 1)
- ACTG2 (actin gamma 2, smooth muscle)
- ARRDC4 (arrestin domain containing 4)
- ATP2B4 (ATPase plasma membrane Ca2+ transporting 4)
- BAG2 (BAG cochaperone 2)
- BCHE (butyrylcholinesterase)
- BMP3 (bone morphogenetic protein 3)
- BMPR1A (bone morphogenetic protein receptor type 1A)
- BTC (betacellulin)
- BTG2 (BTG anti-proliferation factor 2)
- CACNA1C (calcium voltage-gated channel subunit alpha1 C)
- CACNA1H (calcium voltage-gated channel subunit alpha1 H)
- CCL11 (C-C motif chemokine ligand 11)
- CDK8 (cyclin dependent kinase 8)
- CHRM2 (cholinergic receptor muscarinic 2)
- COL24A1 (collagen type XXIV alpha 1 chain)
- DCHS1 (dachsous cadherin-related 1)
- DCHS2 (dachsous cadherin-related 2)
- EMILIN1 (elastin microfibril interfacer 1)
- EML1 (EMAP like 1)
- EPHA7 (EPH receptor A7)
- FOXF1 (forkhead box F1)
- FOXP2 (forkhead box P2)
- FZD7 (frizzled class receptor 7)
- GALR2 (galanin receptor 2)
- GDNF (glial cell derived neurotrophic factor)
- GJC1 (gap junction protein gamma 1)
- GLB1L2 (galactosidase beta 1 like 2)
- GLI3 (GLI family zinc finger 3)
- GLP2R (glucagon like peptide 2 receptor)
- GREM2 (gremlin 2, DAN family BMP antagonist)
- HAND1 (heart and neural crest derivatives expressed 1)
- HAND2 (heart and neural crest derivatives expressed 2)
- HDAC4 (histone deacetylase 4)
- HEPH (hephaestin)
- HMCN2 (hemicentin 2)
- HOXA13 (homeobox A13)
- HOXB3 (homeobox B3)
- HOXD11 (homeobox D11)
- HOXD13 (homeobox D13)
- HRH1 (histamine receptor H1)
- INAFM2 (InaF motif containing 2)
- KCNMA1 (potassium calcium-activated channel subfamily M alpha 1)
- KCNQ4 (potassium voltage-gated channel subfamily Q member 4)
- KIZ (kizuna centrosomal protein)
- KLF10 (KLF transcription factor 10)
- KLHL23 (kelch like family member 23)
- KLHL5 (kelch like family member 5)
- LIMS2 (LIM zinc finger domain containing 2)
- LRIG1 (leucine rich repeats and immunoglobulin like domains 1)
- LRRC3 (leucine rich repeat containing 3)
- MAB21L2 (mab-21 like 2)
- MAP3K14 (mitogen-activated protein kinase kinase kinase 14)
- MASP1 (MBL associated serine protease 1)
- METTL24 (methyltransferase like 24)
- MFHAS1 (multifunctional ROCO family signaling regulator 1)
- MID1 (midline 1)
- MLXIP (MLX interacting protein)
- MRGPRD (MAS related GPR family member D)
- MYLK (myosin light chain kinase)
- MYOCD (myocardin)
- NKX2-3 (NK2 homeobox 3)
- NKX3-2 (NK3 homeobox 2)
- NPPC (natriuretic peptide C)
- NPY4R (neuropeptide Y receptor Y4)
- NT5DC3 (5'-nucleotidase domain containing 3)
- NTSR1 (neurotensin receptor 1)
- NXN (nucleoredoxin)
- PDE3B (phosphodiesterase 3B)
- PDE9A (phosphodiesterase 9A)
- PDZRN3 (PDZ domain containing ring finger 3)
- PGM5 (phosphoglucomutase 5)
- PHLDB2 (pleckstrin homology like domain family B member 2)
- PHOX2B (paired like homeobox 2B)
- PLA2G2C (phospholipase A2 group IIC)
- PLA2G4A (phospholipase A2 group IVA)
- PTBP2 (polypyrimidine tract binding protein 2)
- PTGFRN (prostaglandin F2 receptor inhibitor)
- PTGS1 (prostaglandin-endoperoxide synthase 1)
- QRFP (pyroglutamylated RFamide peptide)
- RAB23 (RAB23, member RAS oncogene family)
- RNF150 (ring finger protein 150)
- ROR2 (ROR family WNT receptor 2)
- SAXO6 (stabilizer of axonemal microtubules 6)
- SEMA3A (semaphorin 3A)
- STON1 (stonin 1)
- STON1-GTF2A1L (STON1-GTF2A1L readthrough)
- SYDE2 (synapse defective Rho GTPase homolog 2)
- TACR2 (tachykinin receptor 2)
- TBC1D1 (TBC1 domain family member 1)
- TEAD3 (TEA domain transcription factor 3)
- TES (testin LIM domain protein)
- TIPE1 (TNF alpha induced protein 8 like 1)
- TMEM252 (transmembrane protein 252)
- TMTC2 (transmembrane O-mannosyltransferase targeting cadherins 2)
- TSPAN2 (tetraspanin 2)
- UBXN10 (UBX domain protein 10)
- VIP (vasoactive intestinal peptide)
- WNT9A (Wnt family member 9A)

Set: Colon - Sigmoid Male 20-29
